# MXD1 (MAX dimerization protein 1)

Organism: Homo sapiens
Source: ChEA3 tissue library, all tissues
Content: genes co-expressed with the factor in samples of this tissue

Co-expressed genes (300):
FPR2, MNDA, VNN2, TNFRSF10C, P2RY13, TLR8, CXCR2, CSF2RB, AQP9, TMEM154, GLT1D1, FPR1, LRRK2, ADGRE3, NCF2, CEACAM3, RNF149, ZDHHC18, GCA, TLR1, SSH2, CXCR1, MYO1F, EVI2B, NAMPT,
NFAM1, RIPOR2, LYN, PLXNC1, FCGR3B, CCR3, PROK2, CR1, NIBAN1, TLR6, TLR2, LILRB3, LITAF, SIGLEC5, ITGAX, ADGRG3, RASSF2, PTAFR, HCK, NADK, SIRPB1, CPPED1, SORL1, CSF3R, CLEC7A,
MEFV, SIRPB2, IL17RA, CLEC4E, NCF1B, SMAP2, TREM1, PTPRC, JAML, RASGRP4, TREML4, ABTB1, TLR4, MMP25, FFAR2, XPO6, SMCHD1, VSIR, AC018755.18, CTSS, ADAM8, THEMIS2, TMEM71, C5AR1, ATG16L2,
BCL6, IL6R, FGL2, SLC12A6, APOBR, ADGRE5, FMNL1, APOBEC3A, ADGRE2, TREML2, CHST15, VASP, LRRC25, WIPF1, ARRB2, FGR, LILRA1, FRAT1, SIGLEC14, ARAP1, ALOX5, DYSF, STEAP4, MEGF9, CYP4F3,
LILRA6, LILRA2, ARHGAP25, FAM157A, LIPN, HCG27, DOCK8, RESF1, NCF1, WAS, ACSL1, CFP, HRH2, MCL1, CDC42SE1, FYB1, HLA-E, SPI1, SELL, HCLS1, DPEP2, NLRC4, IL1R2, LYST, MGAM,
NOD2, DDX60L, LCP1, R3HDM4, PLBD1, TRANK1, DENND3, OGFRL1, CYTH4, SLC45A4, ARHGAP9, GMIP, AOAH, TXNIP, IRAK3, ARHGAP30, SIGLEC9, SECTM1, ITM2B, NHSL2, SELPLG, NLRP12, ARHGAP27, PILRA, ICAM3,
ARHGAP26, SLC11A1, EFHD2, NBEAL2, IGF2R, FRAT2, PREX1, KCNE3, SEC14L1, GPSM3, HLA-C, MSRB1, IGSF6, HLA-B, PELI1, CLEC12A, FCGR1BP, NCF4, SLC6A6, TREML3P, CLEC4D, APBB1IP, AP5B1, USP15, SLC25A37,
TAGAP, PIK3CD, DOK3, MOB3A, BACH1, FGD3, PTPRJ, PRKCD, IFITM2, IRF1, STX11, CD300LB, KDM6B, FCGR3A, RASSF5, GBP2, YPEL3, MX2, RASSF3, NCF1C, RP11-925D8.3, LIMK2, LILRB2, STAT5B, TECPR2,
PIK3R5, STK40, PLCB2, PPP1R18, MPEG1, TNFRSF1B, PSTPIP1, N4BP1, CASP5, TLR9, S100A9, RP1-229K20.5, SLC12A9, AKNA, RP11-206L10.2, CORO1A, HCAR2, APAF1, BTN3A1, TBXAS1, DOCK5, CFLAR, RGS2, PADI4, ADGRE1,
LILRA5, TNFAIP2, KDM7A, LSP1, CTD-3088G3.8, RGS14, OSCAR, CASP4, LCP2, STK4, FCGR2C, CCDC88B, ITGAM, ELF4, MTND5P32, FBXL5, ARHGAP45, CCR1, MAP3K3, STAT6, DOCK11, AC013264.1, ABCA7, KIAA0040, MYD88,
DOCK2, FCN1, LAPTM5, GLIPR2, SHKBP1, CLEC12B, TCP11L2, BST1, PHOSPHO1, ARAP3, HK3, HLA-A, TRAPPC14, PTPRE, RARA, SIRPD, TRIM25, C19orf38, RPS6KA1, NAMPTP1, MAPK14, C10orf105, GRK2, ADIPOR1, SAMD9,
PRMT2IP, EHBP1L1, LRP10, STX3, DENND5A, TCIRG1, HSPE1P18, ZBP1, LLNLR-271C9.1, CD53, MLKL, RP11-120K18.3, RELT, IL18RAP, TAP1, GPCPD1, FCGR1A, PARP14, MARF1, CYTH1, HCAR3, PIK3CG, PICALM, RIN3, PTPN6
